ST3GAL4 (Homo sapiens): relations recorded in MSigDB transcription factor motif sets

ST3GAL4 has its expression controlled by ETV4; IRF1; IRF8; STAT1; STAT2.